# Priapism

Organism: Homo sapiens
Source: Harmonizome dataset CTD Gene-Disease Associations
Set type: disease
Association: gene-disease associations by manual literature curation
Measurement: association by literature curation

A peripheral vascular disease characterized by blood trapped in the penis that is unable to drain. (Human Disease Ontology, DOID_9286)

Genes (21):
- SLC22A2 (solute carrier family 22 member 2)
- KCNH2 (potassium voltage-gated channel subfamily H member 2)
- FOS (Fos proto-oncogene, AP-1 transcription factor subunit)
- BDNF (brain derived neurotrophic factor)
- HTR2C (5-hydroxytryptamine receptor 2C)
- ADRA1B (adrenoceptor alpha 1B)
- ADRA1D (adrenoceptor alpha 1D)
- CYP2D6 (cytochrome P450 family 2 subfamily D member 6 (gene/pseudogene))
- TNF (tumor necrosis factor)
- MAPK3 (mitogen-activated protein kinase 3)
- MAOB (monoamine oxidase B)
- MAPK1 (mitogen-activated protein kinase 1)
- HTR2A (5-hydroxytryptamine receptor 2A)
- CAT (catalase)
- CASP3 (caspase 3)
- CREB1 (cAMP responsive element binding protein 1)
- INS (insulin)
- CYP3A4 (cytochrome P450 family 3 subfamily A member 4)
- ADRA1A (adrenoceptor alpha 1A)
- ADRA2A (adrenoceptor alpha 2A)
- REN (renin)

Link: http://ctdbase.org/detail.go?type=disease&acc=MESH:D011317
